Organism: Candida albicans SC5314
Source: Gene Ontology annotations
Aspect: biological process
Evidence codes: IMP mutant phenotype

Genes annotated directly (2):
- OLE2 (Ole2p): acts upstream of or within, IMP PMID:17470538
- FET3 (ferroxidase): acts upstream of or within, IMP PMID:17470538

GO term: prostaglandin biosynthetic process
The chemical reactions and pathways resulting in the formation of prostaglandins, any of a group of biologically active metabolites which contain a cyclopentane ring.
Identifier: GO:0001516
Synonyms: prostaglandin anabolism; prostaglandin biosynthesis; prostaglandin formation; prostaglandin synthesis
Parent terms: is a prostaglandin metabolic process; is a prostanoid biosynthetic process
